Organism: Homo sapiens
Source: Harmonizome dataset GO Biological Process Annotations 2023
Set type: biological process
Association: gene-biological process associations from curated gene annotations
Measurement: association by literature curation

Genes (16):
UGT2B15 UGT1A8 UGT1A10 UGT2A2 UGT2B17 UGT2B28 UGT2A1 UGT1A9 UGT1A7 UGT2B4 UGT1A4 UGT2A3 UGT2B10 UGT1A6 ABHD10 UGT2B7

Set: glucuronate metabolic process
The chemical reactions and pathways involving glucuronate, any salt or ester of glucuronic acid, the uronic acid formally derived from glucose by oxidation of the hydroxymethylene group at C-6 to a carboxyl group. (Gene Ontology, GO_0019585)
Link: http://amigo.geneontology.org/amigo/term/GO_0019585
